Organism: Rattus norvegicus
Source: Rat Genome Database disease ontology annotations
Evidence codes: ISO sequence orthology

Genes annotated directly (1):
- Myh8 (myosin heavy chain 8): ISO from CTD; ISO from OMIM

Disease: Carney Complex Variant
Identifier: DOID:9000219
Synonyms: CARNEY COMPLEX - TRISMUS - PSEUDOCAMPTODACTYLY SYNDROME
Parent terms: is a Carney complex
